COL22A1 (Homo sapiens): relations recorded in MSigDB transcription factor motif sets

COL22A1 has its expression controlled by LEF1; MYOD1; REPIN1; TCF3.